# UGGGAAC

Organism: Sus scrofa
Source: miEAA, miRBase Seed family mature

microRNAs (1):
- ssc-miR-450b-3p
